# Myopathy, Centronuclear, Autosomal Dominant

Organism: Homo sapiens
Source: DisGeNET, curated associations
Class: Disease or Syndrome

Associated genes (14):
- DNM2 (dynamin 2): score 0.70; CLINGEN, CTD, ORPHANET; 7 papers
- MTMR14 (myotubularin related protein 14): score 0.60; CTD, GENOMICS_ENGLAND, ORPHANET; 1 papers
- BIN1 (bridging integrator 1): score 0.51; CTD, ORPHANET; 2 papers
- RYR1 (ryanodine receptor 1): score 0.50; CTD, ORPHANET; 1 papers
- MTM1 (myotubularin 1): score 0.31; CTD; 1 papers
- ACTA1 (actin alpha 1, skeletal muscle): score 0.30; CTD; 0 papers
- MYF6 (myogenic factor 6): score 0.30; ORPHANET; 0 papers
- MYH7 (myosin heavy chain 7): score 0.30; CTD; 0 papers
- STIM1 (stromal interaction molecule 1): score 0.30; CTD; 0 papers
- TPM2 (tropomyosin 2): score 0.30; CTD; 0 papers
- TPM3 (tropomyosin 3): score 0.30; CTD; 0 papers
- SELENON (selenoprotein N): score 0.30; CTD; 0 papers
- ORAI1 (ORAI calcium release-activated calcium modulator 1): score 0.30; CTD; 0 papers
- CCDC78 (coiled-coil domain containing 78): score 0.30; CTD; 0 papers

UMLS: C1834558
